Phenotype: Gingival overgrowth
Species: Homo sapiens
Database: Human Phenotype Ontology gene annotations
Description: Hyperplasia of the gingiva (that is, a thickening of the soft tissue overlying the alveolar ridge. The degree of thickening ranges from involvement of the interdental papillae alone to gingival overgrowth covering the entire tooth crown.
Identifier: HP:0000212
Synonyms: Gingival enlargement; Gingival hyperplasia; Gum enlargement; Gum hypertrophy; Hypertrophic gingivitis
Parent terms: is a Abnormal gingiva morphology

Genes with this phenotype in their diseases (124):
- VPS13B (vacuolar protein sorting 13 homolog B): Cohen syndrome (ORPHA:193, very frequent)
- NFIX (nuclear factor I X): Marshall-Smith syndrome (OMIM:602535, 12/28); Marshall-Smith syndrome (ORPHA:561, occasional); Malan overgrowth syndrome (OMIM:614753, 1/2)
- IRF2BP2 (interferon regulatory factor 2 binding protein 2): Acute promyelocytic leukemia (ORPHA:520, occasional)
- AFF3 (ALF transcription elongation factor 3): KINSSHIP syndrome (OMIM:619297, 1/18)
- KIF7 (kinesin family member 7): acrocallosal syndrome (OMIM:200990, 1/59)
- ZNHIT3 (zinc finger HIT-type containing 3): PEHO syndrome (ORPHA:2836, frequent)
- GCSH (glycine cleavage system protein H): multiple mitochondrial dysfunctions syndrome 7 (OMIM:620423, 1/1)
- NUMA1 (nuclear mitotic apparatus protein 1): Acute promyelocytic leukemia (ORPHA:520, occasional)
- DVL1 (dishevelled segment polarity protein 1): autosomal dominant Robinow syndrome 2 (OMIM:616331, 13/15); Autosomal dominant Robinow syndrome (ORPHA:3107, frequent); autosomal dominant Robinow syndrome 1 (OMIM:180700, 3/6)
- FAM20C (FAM20C golgi associated secretory pathway kinase): lethal osteosclerotic bone dysplasia (OMIM:259775); Osteosclerotic bone dysplasia (ORPHA:1832, frequent)
- WNT5A (Wnt family member 5A): Autosomal dominant Robinow syndrome (ORPHA:3107, frequent); autosomal dominant Robinow syndrome 1 (OMIM:180700, 3/6)
- TBCK (TBC1 domain containing kinase): hypotonia, infantile, with psychomotor retardation and characteristic facies 3 (OMIM:616900, 2/5)
- EIF4H (eukaryotic translation initiation factor 4H): Williams syndrome (ORPHA:904, occasional)
- FAM20A (FAM20A golgi associated secretory pathway pseudokinase): amelogenesis imperfecta type 1G (OMIM:204690); Enamel-renal syndrome (ORPHA:1031, very frequent)
- SC5D (sterol-C5-desaturase): Lathosterolosis (ORPHA:46059, frequent)
- NKX6-2 (NK6 homeobox 2): spastic ataxia 8, autosomal recessive, with hypomyelinating leukodystrophy (OMIM:617560, 2/7)
- PIGA (phosphatidylinositol glycan anchor biosynthesis class A): multiple congenital anomalies-hypotonia-seizures syndrome 2 (OMIM:300868, 1/2); NEURODEVELOPMENTAL DISORDER WITH EPILEPSY AND HEMOCHROMATOSIS (OMIM:301072, 3/6)
- DDR2 (discoidin domain receptor tyrosine kinase 2): warburg-cinotti syndrome (OMIM:618175, 1/6)
- FGF3 (fibroblast growth factor 3): Otodental syndrome (ORPHA:2791, frequent)
- PIGS (phosphatidylinositol glycan anchor biosynthesis class S): glycosylphosphatidylinositol biosynthesis defect 18 (OMIM:618143, 3/4)
- INSR (insulin receptor): Donohue syndrome (OMIM:246200); Rabson-Mendenhall syndrome (ORPHA:769, occasional)
- BUD23 (BUD23 rRNA methyltransferase and ribosome maturation factor): Williams syndrome (ORPHA:904, occasional)
- BCOR (BCL6 corepressor): Acute promyelocytic leukemia (ORPHA:520, occasional)
- MYSM1 (Myb like, SWIRM and MPN domains 1): Congenital progressive bone marrow failure-B-cell immunodeficiency-skeletal dysplasia syndrome (ORPHA:508542, occasional)
- ANTXR2 (ANTXR cell adhesion molecule 2): Infantile systemic hyalinosis (ORPHA:2176, very frequent); Juvenile hyaline fibromatosis (ORPHA:2028, occasional); hyaline fibromatosis syndrome (OMIM:228600, 33/35)
- TMEM270 (transmembrane protein 270): Williams syndrome (ORPHA:904, occasional)
- LMNB1 (lamin B1): microcephaly 26, primary, autosomal dominant (OMIM:619179, 2/7)
- TBC1D24 (TBC1 domain family member 24): DOORS syndrome (OMIM:220500, 3/3); DOORS syndrome (ORPHA:79500, very frequent)
- KCNH1 (potassium voltage-gated channel subfamily H member 1): Zimmermann-Laband syndrome 1 (OMIM:135500, 5/6); Temple-Baraitser syndrome (ORPHA:420561, occasional)
- KCNMA1 (potassium calcium-activated channel subfamily M alpha 1): Liang-Wang syndrome (OMIM:618729, 3/9)
- DHCR7 (7-dehydrocholesterol reductase): Smith-Lemli-Opitz syndrome (ORPHA:818, frequent)
- DNAJC30 (DnaJ heat shock protein family (Hsp40) member C30): Williams syndrome (ORPHA:904, occasional)
- GNAQ (G protein subunit alpha q): Sturge-Weber syndrome (ORPHA:3205, occasional)
- SLC17A5 (solute carrier family 17 member 5): free sialic acid storage disease, infantile form (OMIM:269920)
- BGN (biglycan): Meester-Loeys syndrome (OMIM:300989, 2/3)
- NEU1 (neuraminidase 1): Juvenile sialidosis type 2 (ORPHA:93399, occasional); Congenital sialidosis type 2 (ORPHA:93400, very rare)
- USP9X (ubiquitin specific peptidase 9 X-linked): X-linked female restricted facial dysmorphism-short stature-choanal atresia-intellectual disability (ORPHA:480880, occasional)
- FBXO22 (F-box protein 22): Tayoun-Maawali syndrome (OMIM:621184, 2/14)
- PML (PML nuclear body scaffold): Acute promyelocytic leukemia (ORPHA:520, occasional)
- AIMP2 (aminoacyl tRNA synthetase complex interacting multifunctional protein 2): leukodystrophy, hypomyelinating, 17 (OMIM:618006, 2/4)
- IDUA (alpha-L-iduronidase): Hurler syndrome (OMIM:607014)
- TBC1D2B (TBC1 domain family member 2B): neurodevelopmental disorder with seizures and gingival overgrowth (OMIM:619323, 3/4)
- NPM1 (nucleophosmin 1): Acute promyelocytic leukemia (ORPHA:520, occasional)
- ELN (elastin): Williams syndrome (ORPHA:904, occasional)
- HYMAI (hydatidiform mole associated and imprinted): Paternal uniparental disomy of chromosome 6 syndrome (ORPHA:96191, very frequent)
- TMCO1 (transmembrane and coiled-coil domains 1): craniofacial dysmorphism, skeletal anomalies, and impaired intellectual development 1 (OMIM:213980, 8/8)
- OSTM1 (osteoclastogenesis associated transmembrane protein 1): autosomal recessive osteopetrosis 5 (OMIM:259720, 1/3)
- IER3IP1 (immediate early response 3 interacting protein 1): microcephaly, epilepsy, and diabetes syndrome 1 (OMIM:614231, occasional)
- PLG (plasminogen): Hypoplasminogenemia (ORPHA:722, frequent); hypoplasminogenemia (OMIM:217090, 1/2)
- ANKH (ANKH inorganic pyrophosphate transport regulator): craniometaphyseal dysplasia, autosomal dominant (OMIM:123000, 1/1)
- TRIM8 (tripartite motif containing 8): focal segmental glomerulosclerosis and neurodevelopmental syndrome (OMIM:619428, 1/5)
- FZD2 (frizzled class receptor 2): Autosomal dominant Robinow syndrome (ORPHA:3107, frequent)
- LBR (lamin B receptor): Pelger-Huet anomaly (OMIM:169400, 1/1)
- STAT3 (signal transducer and activator of transcription 3): Acute promyelocytic leukemia (ORPHA:520, occasional)
- FIP1L1 (factor interacting with PAPOLA and CPSF1): Acute promyelocytic leukemia (ORPHA:520, occasional)
- ZBTB16 (zinc finger and BTB domain containing 16): Acute promyelocytic leukemia (ORPHA:520, occasional)
- ARID2 (AT-rich interaction domain 2): Coffin-Siris syndrome 6 (OMIM:617808, 1/1)
- CCBE1 (collagen and calcium binding EGF domains 1): Hennekam syndrome (ORPHA:2136, frequent); Hennekam lymphangiectasia-lymphedema syndrome 1 (OMIM:235510)
- HIVEP2 (HIVEP zinc finger 2): intellectual developmental disorder, autosomal dominant 43 (OMIM:616977, 1/3)
- GUSB (glucuronidase beta): mucopolysaccharidosis type 7 (OMIM:253220, 12/21)
- ROR2 (ROR family WNT receptor 2): Autosomal recessive Robinow syndrome (ORPHA:1507, frequent); autosomal recessive Robinow syndrome (OMIM:268310, 17/22)
- DVL3 (dishevelled segment polarity protein 3): Autosomal dominant Robinow syndrome (ORPHA:3107, frequent); autosomal dominant Robinow syndrome 3 (OMIM:616894, 3/3)
- RIN2 (Ras and Rab interactor 2): RIN2 syndrome (ORPHA:217335, very frequent); RIN2 syndrome (OMIM:613075, 7/7)
- AGA (aspartylglucosaminidase): Aspartylglucosaminuria (ORPHA:93, very frequent)
- ASXL3 (ASXL transcriptional regulator 3): Bainbridge-Ropers syndrome (OMIM:615485, 1/4)
- FBXO28 (F-box protein 28): developmental and epileptic encephalopathy 100 (OMIM:619777, 1/1)
- KCNN3 (potassium calcium-activated channel subfamily N member 3): Zimmermann-Laband syndrome 3 (OMIM:618658, 2/3)
- MAP1B (microtubule associated protein 1B): periventricular nodular heterotopia 9 (OMIM:618918, 1/1)
- TWIST2 (twist family bHLH transcription factor 2): Barber-Say syndrome (OMIM:209885, 1/12)
- ZEB2 (zinc finger E-box binding homeobox 2): Mowat-Wilson syndrome due to a ZEB2 point mutation (ORPHA:261552, occasional); Mowat-Wilson syndrome due to monosomy 2q22 (ORPHA:261537, occasional)
- FAT4 (FAT atypical cadherin 4): Hennekam syndrome (ORPHA:2136, frequent)
- TBL2 (transducin beta like 2): Williams syndrome (ORPHA:904, occasional)
- ATG7 (autophagy related 7): spinocerebellar ataxia, autosomal recessive 31 (OMIM:619422, 2/12)
- DNM1 (dynamin 1): developmental and epileptic encephalopathy, 31B (OMIM:620352, 1/2)
- VPS37D (VPS37D subunit of ESCRT-I): Williams syndrome (ORPHA:904, occasional)
- GPC3 (glypican 3): Simpson-Golabi-Behmel syndrome type 1 (OMIM:312870, 1/1)
- ADAMTS2 (ADAM metallopeptidase with thrombospondin type 1 motif 2): Dermatosparaxis Ehlers-Danlos syndrome (ORPHA:1901, frequent); Ehlers-Danlos syndrome, dermatosparaxis type (OMIM:225410, 6/15)
- WDR26 (WD repeat domain 26): Skraban-Deardorff syndrome (OMIM:617616, 2/15)
- ADAMTS3 (ADAM metallopeptidase with thrombospondin type 1 motif 3): Hennekam syndrome (ORPHA:2136, frequent)
- KCNJ6 (potassium inwardly rectifying channel subfamily J member 6): Keppen-Lubinsky syndrome (ORPHA:435628, frequent); Keppen-Lubinsky syndrome (OMIM:614098, 1/3)
- SH3PXD2B (SH3 and PX domains 2B): Frank-Ter Haar syndrome (ORPHA:137834, frequent); Frank-Ter Haar syndrome (OMIM:249420)
- MGAT2 (alpha-1,6-mannosyl-glycoprotein 2-beta-N-acetylglucosaminyltransferase): MGAT2-congenital disorder of glycosylation (OMIM:212066, 2/3)
- FGFR2 (fibroblast growth factor receptor 2): bent bone dysplasia syndrome 1 (OMIM:614592); Beare-Stevenson cutis gyrata syndrome (OMIM:123790, 1/1); FGFR2-related bent bone dysplasia (ORPHA:313855, very frequent)
- SLC35C1 (solute carrier family 35 member C1): Leukocyte adhesion deficiency type II (ORPHA:99843, occasional)
- RFC2 (replication factor C subunit 2): Williams syndrome (ORPHA:904, occasional)
- KCNK4 (potassium two pore domain channel subfamily K member 4): facial dysmorphism, hypertrichosis, epilepsy, intellectual/developmental delay, and gingival overgrowth syndrome (OMIM:618381, 3/3)
- CLIP2 (CAP-Gly domain containing linker protein 2): Williams syndrome (ORPHA:904, occasional)
- TBL1XR1 (TBL1X/Y related 1): Acute promyelocytic leukemia (ORPHA:520, occasional)
- PIGN (phosphatidylinositol glycan anchor biosynthesis class N): Multiple congenital anomalies-hypotonia-seizures syndrome (ORPHA:280633, occasional)
- METTL27 (methyltransferase like 27): Williams syndrome (ORPHA:904, occasional)
- ATP6V1B2 (ATPase H+ transporting V1 subunit B2): Zimmermann-Laband syndrome 2 (OMIM:616455, 2/2); DOORS syndrome (ORPHA:79500, very frequent)
- CNTNAP1 (contactin associated protein 1): congenital hypomyelinating neuropathy 3 (OMIM:618186)
- PRMT7 (protein arginine methyltransferase 7): Short stature-brachydactyly-obesity-global developmental delay syndrome (ORPHA:464288, frequent)
- CD96 (CD96 molecule): C syndrome (ORPHA:1308, very frequent)
- NXN (nucleoredoxin): robinow syndrome, autosomal recessive 2 (OMIM:618529, 3/3); Autosomal recessive Robinow syndrome (ORPHA:1507, frequent)
- STX1A (syntaxin 1A): Williams syndrome (ORPHA:904, occasional)
- RALGAPA1 (Ral GTPase activating protein catalytic subunit alpha 1): neurodevelopmental disorder with hypotonia, neonatal respiratory insufficiency, and thermodysregulation (OMIM:618797, 2/4)
- PLAGL1 (PLAG1 like zinc finger 1): Paternal uniparental disomy of chromosome 6 syndrome (ORPHA:96191, very frequent)
- ABCA5 (ATP binding cassette subfamily A member 5): Gingival fibromatosis-hypertrichosis syndrome (ORPHA:2026, frequent)
- EMC1 (ER membrane protein complex subunit 1): cerebellar atrophy, visual impairment, and psychomotor retardation; (OMIM:616875, 4/7); Global developmental delay-visual anomalies-progressive cerebellar atrophy-truncal hypotonia syndrome (ORPHA:480898, frequent)
- EXTL3 (exostosin like glycosyltransferase 3): Skeletal dysplasia-T-cell immunodeficiency-developmental delay syndrome (ORPHA:508533, occasional)
- GTF2IRD2 (GTF2I repeat domain containing 2): Williams syndrome (ORPHA:904, occasional)
- MMP2 (matrix metallopeptidase 2): multicentric osteolysis, nodulosis, and arthropathy (OMIM:259600, 4/5)
- NABP1 (nucleic acid binding protein 1): Acute promyelocytic leukemia (ORPHA:520, occasional)
- RMRP (RNA component of mitochondrial RNA processing endoribonuclease): Cartilage-hair hypoplasia (ORPHA:175, frequent)
- GTF2IRD1 (GTF2I repeat domain containing 1): Williams syndrome (ORPHA:904, occasional)
- REST (RE1 silencing transcription factor): Hereditary gingival fibromatosis (ORPHA:2024, very frequent)
- BAZ1B (bromodomain adjacent to zinc finger domain 1B): Williams syndrome (ORPHA:904, occasional)
- FKBP6 (FKBP prolyl isomerase family member 6 (inactive)): Williams syndrome (ORPHA:904, occasional)
- ADAMTSL2 (ADAMTS like 2): Dermatosparaxis Ehlers-Danlos syndrome (ORPHA:1901, frequent)
- RARA (retinoic acid receptor alpha): Acute promyelocytic leukemia (ORPHA:520, occasional)
- SLC29A3 (solute carrier family 29 member 3): H syndrome (ORPHA:168569, occasional)
- SATB2 (SATB homeobox 2): chromosome 2q32-q33 deletion syndrome (OMIM:612313, 1/1)
- ABCC9 (ATP binding cassette subfamily C member 9): hypertrichotic osteochondrodysplasia Cantu type (OMIM:239850)
- GTF2I (general transcription factor IIi): Williams syndrome (ORPHA:904, occasional)
- GNPTAB (N-acetylglucosamine-1-phosphate transferase subunits alpha and beta): mucolipidosis type II (OMIM:252500, 5/12); Mucolipidosis type II (ORPHA:576, very frequent); Mucolipidosis type III alpha/beta (ORPHA:423461, frequent)
- NCF1 (neutrophil cytosolic factor 1): Williams syndrome (ORPHA:904, occasional)
- MAN2B1 (mannosidase alpha class 2B member 1): alpha-mannosidosis (OMIM:248500)
- SOS1 (SOS Ras/Rac guanine nucleotide exchange factor 1): Hereditary gingival fibromatosis (ORPHA:2024, very frequent)
- GLB1 (galactosidase beta 1): GM1 gangliosidosis type 2 (OMIM:230600, 1/1); GM1 gangliosidosis type 1 (ORPHA:79255, occasional); GM1 gangliosidosis type 1 (OMIM:230500)
- PRKAR1A (protein kinase cAMP-dependent type I regulatory subunit alpha): Acute promyelocytic leukemia (ORPHA:520, occasional)
- LIMK1 (LIM domain kinase 1): Williams syndrome (ORPHA:904, occasional)
- STAT5B (signal transducer and activator of transcription 5B): Acute promyelocytic leukemia (ORPHA:520, occasional)
- MMP14 (matrix metallopeptidase 14): Winchester syndrome (OMIM:277950)
